Gene list: actin filament
Species: Homo sapiens
Database: Harmonizome dataset COMPARTMENTS Curated Protein Localization Evidence Scores
Description: A filamentous structure formed of a two-stranded helical polymer of the protein actin and associated proteins. Actin filaments are a major component of the contractile apparatus of skeletal muscle and the microfilaments of the cytoskeleton of eukaryotic cells. The filaments, comprising polymerized globular actin molecules, appear as flexible structures with a diameter of 5-9 nm. They are organized into a variety of linear bundles, two-dimensional networks, and three dimensional gels. In the cytoskeleton they are most highly concentrated in the cortex of the cell just beneath the plasma membrane. (Gene Ontology, GO_0005884)
Set type: cellular component
Association: protein-cellular component associations by integrating evidence from manual literature curation
Measurement: association by literature curation

Genes (50):
- ACTC1 (actin alpha cardiac muscle 1)
- RAC3 (Rac family small GTPase 3)
- MYO3A (myosin IIIA)
- MYO9B (myosin IXB)
- MYO1A (myosin IA)
- CORO1A (coronin 1A)
- DMTN (dematin actin binding protein)
- CD2AP (CD2 associated protein)
- ACTA1 (actin alpha 1, skeletal muscle)
- ARHGAP6 (Rho GTPase activating protein 6)
- MYO6 (myosin VI)
- MARK2 (microtubule affinity regulating kinase 2)
- AMOT (angiomotin)
- MYO1C (myosin IC)
- CORO1B (coronin 1B)
- PALLD (palladin, cytoskeletal associated protein)
- RHOQ (ras homolog family member Q)
- APC2 (APC regulator of Wnt signaling pathway 2)
- GAS2 (growth arrest specific 2)
- IQGAP1 (IQ motif containing GTPase activating protein 1)
- ESPN (espin)
- EZR (ezrin)
- DPYSL3 (dihydropyrimidinase like 3)
- ACTN2 (actinin alpha 2)
- MYO1B (myosin IB)
- LCP1 (lymphocyte cytosolic protein 1)
- CARMIL1 (capping protein regulator and myosin 1 linker 1)
- RCSD1 (RCSD domain containing 1)
- FLNA (filamin A)
- FERMT2 (FERM domain containing kindlin 2)
- AIF1 (allograft inflammatory factor 1)
- SH2B2 (SH2B adaptor protein 2)
- WIPF1 (WAS/WASL interacting protein family member 1)
- SPECC1L (sperm antigen with calponin homology and coiled-coil domains 1 like)
- SHROOM2 (shroom family member 2)
- VPS16 (VPS16 core subunit of CORVET and HOPS complexes)
- FMN1 (formin 1)
- BIN3 (bridging integrator 3)
- TPM1 (tropomyosin 1)
- TPM4 (tropomyosin 4)
- FERMT1 (FERM domain containing kindlin 1)
- VPS18 (VPS18 core subunit of CORVET and HOPS complexes)
- WHRN (whirlin)
- ANKRD26 (ankyrin repeat domain 26)
- MYO1F (myosin IF)
- COBL (cordon-bleu WH2 repeat protein)
- ACTG1 (actin gamma 1)
- FKBP15 (FKBP prolyl isomerase family member 15)
- TFPT (TCF3 fusion partner)
- GAS7 (growth arrest specific 7)
